Organism: Homo sapiens
Source: Enrichr library Rummagene signatures
Set type: gene sets mined from supplementary tables of open-access papers
Resource: https://rummagene.com/

Labelled up (267):
PABPC1L, XPOT, CYP4F3, VLDLR, ZC3H8, ANGPTL8, SLC7A5, CYP21A1P, TARS1, MAFG, DDIT3, UNC5B, IGFBP1, TXNL4B, C2CD2L, GOT1, MYCL, ZBTB7B, SRC, TSEN15, PYCR1, MASP1, ZFAND1, RELB, STC2,
MYCLP1, VASN, MED10, TNS2, MNX1, TMEM63B, TIMM44, ZCCHC7, SLC17A2, PMAIP1, MAP1B, YARS1, DCAF10, ARHGEF2, FAM20A, LTB4R, SLC35F6, ERN1, RNF41, ZC3H6, CEBPG, TRPM4, MKKS, H2AC8, ATXN2L,
BEND6, CYP4F2, CD55, ORC5, AKNA, CLIP1, ESRRA, SMPD1, RIPK2, PROSER2, TATDN3, ATF4, NIPAL3, HERPUD1, PHETA1, ASAP3, AGA, ZBED3, DYSF, MARS1, IL22RA1, GARS1, CHIC2, PLCD3, GTPBP2,
CNOT10, CBX4, FURIN, IFRD1, FYRD1, JDP2, C5AR1, ADM2, AMY1A, BMF, IL11, IARS1, BRD4, LRRC2, CAPN5, AARS1, CLGN, GLRX2, MAP3K10, SLC29A3, LMO4, ULBP1, AMY2B, QRSL1, SLC22A15,
EPHA1, MMP11, ABHD4, CHMP4C, CSTA, PCK2, RNF187, MOCOS, TSC22D3, TECTB, EPRS1, THAP2, BACE1, ATF5, CTH, NR1H4, NUPR1, TMEM167B, MYO10, SLC26A11, ATF3, CTNS, EIF5, COLEC11, CYP21A2,
MON1A, CARS1, APOL6, SH3TC1, DYDC2, SLC43A1, RHBDD1, C8B, RAB37, SLC7A9, TMEM268, STK40, GABARAPL1, RWDD2B, CGRRF1, SMOX, KIF21B, AMY2A, SH3BP2, ADGRG3, DGKQ, PSKH1, MTHFD1L, SLC1A5, WHR1,
UTP4, KRCC1, WDR31, PHGDH, AMY1C, AAK1, LARP6, EIF2S2, ULBP3, HSPA9, ASS1, SLC26A1, ZFAND3, QRICH2, BUD31, ASNS, CHCHD10, SH3KBP1, MTHFD2, ANKRD24, GABARAPL3, CHAC1, ITPKC, AMIGO1, CCPG1,
ZNF853, BAMBI, ULBP2, ELFN1, FBLL1, FAM43A, SLC25A38, SLC7A11, EIF1, CYP4F12, NARS1, C1RL, PCNX3, FBXO32, GTF2IRD1, CARD9, DUSP12, CCDC122, RUNDC3B, POLR3C, PSPH, BEST1, FANCE, ANKRD11, TOR3A,
KLF7, STOML1, EIF4EBP1, AREG, TRIB3, CYP4F11, MORN4, BCAT1, TAT, AMY1B, MAP1LC3B, INHBE, SMIM14, SLC3A2, METRNL, CYP1A1, SLC6A9, SERPINB8, F7, INPP1, TMEM150B, P2RX1, MAP1LC3B2, ST8SIA5, CEBPB,
TLCD2, NT5C3A, H2AC4, TMPRSS3, KLHDC7B, WARS1, SHMT2, LEMD2, RSL24D1, DDX21, YPEL5, COX19, KLF15, NATD1, PSAT1, MR1, BCAS3, CDNF, TMEM129, FUT1, ABCC6, HSPBAP1, SESN2, ALDH1L2, FAM241A,
SARS1, SLC1A4, CCDC17, NAGS, BCDIN3D, ANTXR2, PRSS8, OSCAR, CCAR1, LRRTM4, TXNIP, KCNMB3, BBC3, COX10, RGS5, LURAP1L, PTPRH

Gene set: PMC7116894-EMS114750-supplement-Supplementary Table 6.xlsx-Up-regulated After Dox 299-Gene ID
Study: PMC7116894
